Organism: Mus musculus
Source: miEAA, GO Annotations indirect mature

microRNAs (4):
- mmu-miR-181a-5p
- mmu-miR-1192
- mmu-miR-495-3p
- mmu-miR-1912-3p

microRNA set: O-acyltransferase activity (GO:0008374)
